Organism: Mus musculus (genes given as human orthologs)
Source: Harmonizome dataset MPO Gene-Phenotype Associations
Set type: phenotype
Association: gene-phenotype associations from phenotyping studies of knockout mice
Measurement: association by various assays depending on phenotype

Genes (37):
- ATP11C (ATPase phospholipid transporting 11C (ATP11C blood group))
- BACH2 (BACH transcriptional regulator 2)
- BATF (basic leucine zipper ATF-like transcription factor)
- BLNK (B cell linker)
- BTK (Bruton tyrosine kinase)
- CARD11 (caspase recruitment domain family member 11)
- CD22 (CD22 molecule)
- CD4 (CD4 molecule)
- CD40 (CD40 molecule)
- CD79A (CD79a molecule)
- DOCK8 (dedicator of cytokinesis 8)
- EBF1 (EBF transcription factor 1)
- ETS1 (ETS proto-oncogene 1, transcription factor)
- FNIP1 (folliculin interacting protein 1)
- IGHG1 (immunoglobulin heavy constant gamma 1 (G1m marker))
- IGHM (immunoglobulin heavy constant mu)
- IKZF1 (IKAROS family zinc finger 1)
- IRF4 (interferon regulatory factor 4)
- LTA (lymphotoxin alpha)
- LTB (lymphotoxin beta)
- LTBR (lymphotoxin beta receptor)
- MALT1 (MALT1 paracaspase)
- NFKBID (NFKB inhibitor delta)
- NKX2-3 (NK2 homeobox 3)
- PAX5 (paired box 5)
- PGM3 (phosphoglucomutase 3)
- PIK3AP1 (phosphoinositide-3-kinase adaptor protein 1)
- PIK3CD (phosphatidylinositol-4,5-bisphosphate 3-kinase catalytic subunit delta)
- PRDM1 (PR/SET domain 1)
- PRKDC (protein kinase, DNA-activated, catalytic subunit)
- RAG1 (recombination activating 1)
- RAG2 (recombination activating 2)
- SPI1 (Spi-1 proto-oncogene)
- TNF (tumor necrosis factor)
- TNFRSF13C (TNF receptor superfamily member 13C)
- XRCC6 (X-ray repair cross complementing 6)
- ZEB1 (zinc finger E-box binding homeobox 1)

Gene list: absent mature b cells
absence of the mature form of a B cell, a type of lymphocyte whose defining characteristic is the expression of an immunoglobulin complex (Mammalian Phenotype Ontology, MP_0008212)
Link: http://www.informatics.jax.org/searches/Phat.cgi?id=MP:0008212
